Organism: Mus musculus
Source: Gene Ontology annotations
Aspect: biological process
Evidence codes: IEA electronic annotation; ISO sequence orthology; ISS sequence or structural similarity

Genes annotated directly (5):
- Egf (epidermal growth factor): involved in, IEA; ISO
- Has2 (hyaluronan synthase 2): involved in, ISO; IEA
- Nfkb1 (nuclear factor of kappa light polypeptide gene enhancer in B cells 1, p105): involved in, IEA; ISO
- Pdgfb (platelet derived growth factor subunit B): involved in, ISS; ISO
- Ptger4 (prostaglandin E receptor 4 (subtype EP4)): involved in, ISO

GO term: positive regulation of hyaluronan biosynthetic process
Any process that activates or increases the frequency, rate or extent of hyaluronan biosynthetic process.
Identifier: GO:1900127
Synonyms: activation of hyaluronan anabolism; activation of hyaluronan biosynthesis; activation of hyaluronan formation; activation of hyaluronan synthesis; positive regulation of hyaluronan anabolism; positive regulation of hyaluronan biosynthesis
Parent terms: is a positive regulation of macromolecule biosynthetic process; is a positive regulation of carbohydrate metabolic process; is a regulation of hyaluronan biosynthetic process
Regulates: positively regulates hyaluronan biosynthetic process
